Compound: NGB-4420
Species: Homo sapiens
Database: Probes & Drugs

Targets (5):
- DRD2 (dopamine receptor D2): biochemical pActivity 5.68
- DRD4 (dopamine receptor D4): biochemical pActivity 7.98
- HTR2A (5-hydroxytryptamine receptor 2A): biochemical pActivity 5.68
- HTR2B (5-hydroxytryptamine receptor 2B): biochemical pActivity 5.68
- HTR2C (5-hydroxytryptamine receptor 2C): biochemical pActivity 5.68
